Organism: Sus scrofa
Source: Gene Ontology annotations
Aspect: molecular function
Evidence codes: IEA electronic annotation; ISS sequence or structural similarity

Genes annotated directly (1):
- CXCR4: enables, ISS; IEA

GO term: C-X-C motif chemokine 12 receptor activity
Combining with the C-X-C motif chemokine 12 (CXCL12) and transmitting the signal from one side of the membrane to the other to initiate a change in cell activity.
Identifier: GO:0038147
Synonyms: CXCL12 receptor activity; stromal cell-derived factor-1 receptor activity
Parent terms: is a C-X-C chemokine receptor activity
